Organism: Caenorhabditis elegans
Source: Gene Ontology annotations
Aspect: biological process
Evidence codes: IBA biological aspect of ancestor; IEA electronic annotation

Genes annotated directly (3):
- tig-3 (TGF-beta family profile domain-containing protein): involved in, IBA
- unc-129 (BMP-like protein unc-129): involved in, IBA
- Y17G9B.5 (Evolutionarily conserved signaling intermediate in Toll pathway, mitochondrial): involved in, IBA

Genes annotated directly: involved in, IEA (4):
AC3.12, daf-1, daf-4, sma-6

Further genes annotated to more specific terms (17):
- sma-3 (Dwarfin sma-3)
- obr-3 (PH domain-containing protein)
- sma-4 (Dwarfin sma-4;MH2 domain-containing protein)
- sma-10 (Leucine-rich repeats and immunoglobulin-like domains protein sma-10)
- daf-7 (Dauer larva development regulatory growth factor daf-7)
- daf-3 (Smad protein daf-3)
- mab-31 (Male abnormal protein mab-31)
- daf-5 (Ski protein homolog)
- tag-68 (Mothers against decapentaplegic homolog)
- tig-2 (TGF-beta family profile domain-containing protein)
- sma-9 (Transcription factor sma-9)
- daf-8 (Smad protein daf-8)
- drag-1 (Repulsive guidance molecule B homolog drag-1)
- daf-14 (Smad-related protein daf-14)
- sma-2 (Dwarfin sma-2;MH2 domain-containing protein)
- dbl-1 (Protein dbl-1)
- kin-29 (Serine/threonine-protein kinase kin-29)

GO term: cell surface receptor protein serine/threonine kinase signaling pathway
The series of molecular signals initiated by an extracellular ligand binding to a receptor on the surface of the target cell where the receptor possesses serine/threonine kinase activity, and ending with the regulation of a downstream cellular process, e.g. transcription.
Identifier: GO:0007178
Synonyms: transmembrane receptor protein serine/threonine kinase signalling pathway
Parent terms: is a enzyme-linked receptor protein signaling pathway
Child terms with annotated genes: SMAD protein signal transduction (7); transforming growth factor beta receptor superfamily signaling pathway (19)
